Pulmonary Atresia
Homo sapiens, Rat Genome Database disease ontology annotations

A congenital heart defect characterized by the narrowing or complete absence of the opening between the RIGHT VENTRICLE and the PULMONARY ARTERY. Lacking a normal PULMONARY VALVE, unoxygenated blood in the right ventricle can not be effectively pumped into the lung for oxygenation. Clinical features include rapid breathing, CYANOSIS, right ventricle atrophy, and abnormal heart sounds (HEART MURMURS).

Identifier: DOID:9007098
Synonyms: Pulmonary Artery Atresia; Pulmonary Atresias; Pulmonary Valve Atresia; Pulmonary Valve Atresias
Parent terms: is a heart valve disease; is a Vascular Malformations
Child terms with annotated genes: Pulmonary Atresia with Intact Ventricular Septum (1)
Evidence codes: IAGP association of genotype and phenotype

Genes annotated directly (10):
- LZTR1 (leucine zipper like post translational regulator 1): IAGP from ClinVar PMID:25741868
- GATA4 (GATA binding protein 4): IAGP from ClinVar PMID:18055909
- NODAL (nodal growth differentiation factor): susceptibility, IAGP PMID:19064609
- TTC7A (tetratricopeptide repeat domain 7A): IAGP from ClinVar PMID:25741868
- DNAAF1 (dynein axonemal assembly factor 1): IAGP from ClinVar PMID:16199547
- PKD1L1 (polycystin 1 like 1, transient receptor potential channel interacting): IAGP from ClinVar PMID:25741868
- KMT2D (lysine methyltransferase 2D): IAGP from ClinVar PMID:20711175; IAGP from ClinVar PMID:28492532
- CHD7 (chromodomain helicase DNA binding protein 7): IAGP from ClinVar PMID:25741868
- SETD5 (SET domain containing 5): IAGP from ClinVar PMID:25741868
- DNAH5 (dynein axonemal heavy chain 5): IAGP from ClinVar PMID:11788826

Genes annotated directly: IAGP from ClinVar (14):
CNN2, FRG1, CFAP300, ARHGAP5, CDC27, BCLAF1, CFAP46, CFAP53, PABPC1, NUP153, ODAD4, CCDC40, HLA-DRB1, CTBP2

Further genes annotated to more specific terms (1):
TPM1
